# fibular hypoplasia and complex brachydactyly

Organism: Rattus norvegicus
Source: Alliance of Genome Resources disease annotations
Evidence codes: IEA electronic annotation

An acromesomelic dysplasia that is characterized by severe reduction or absence of the fibula and complex brachydactyly.

Associated genes (1):
- Gdf5 (growth differentiation factor 5): implicated via orthology, IEA based on GDF5 (Hsa), Gdf5 (Mmu)

Identifier: DOID:0050790
Synonyms: acromesomelic dysplasia 2B; AMD2B; Du Pan syndrome
Parent terms: is a brachydactyly; is a autosomal recessive disease; is a acromesomelic dysplasia
